# Increased Forebrain Apoptosis MP:0012504

Organism: Mus musculus
Source: Enrichr library MGI Mammalian Phenotype Level 4 2024
Set type: genes associated with a phenotype
Resource: http://www.informatics.jax.org/

Genes (9):
Wdr62, Vac14, Hexb, Ctsd, Cep63, Icmt, Mad2l2, Lig4, Pole4
